GO term: exit from meiosis
Species: Caenorhabditis elegans
Database: Gene Ontology annotations
Description: Any process involved in the progression from anaphase/telophase of meiosis II to the creation of end products of meiosis, in which ploidy is reduced by half.
Identifier: GO:1990947
Synonyms: meiotic exit
Parent terms: is a meiotic cell cycle phase transition
Aspect: biological process
Evidence codes: IMP mutant phenotype

Genes annotated directly (1):
- pam-1 (Puromycin-sensitive aminopeptidase): involved in, IMP PMID:17021038
